PMC4636226-pone.0141171.s004.xls-Genes UP mRNA-Unnamed 31
Homo sapiens, Enrichr library Rummagene signatures

Study: PMC4636226
Set type: gene sets mined from supplementary tables of open-access papers
Resource: https://rummagene.com/

Labelled up (118):
FCGR3A, KRT1, APOBR, HMOX1, SERPINA1, CDKN1C, FCER1G, FGL2, CNOT6L, FBXL3, FCRL6, S100A9, CD83, CFD, RPS26P11, CD68, ADGRE2, CD300A, FCGR3B, GNS, RHOC, NFE2L2, CX3CR1, CTSS, IFNGR1,
ADGRG1, PAFAH1B2, SERINC1, ADGRE5, HLA-DQA1, HLA-DRB1, HIF1A, SLC25A37, HLA-DRB3, CPQ, PIK3R1, PRTN3, SLC2A3, HLA-DQA2, CSF1R, ABHD17B, BACH1, TGFBR2, RNF125, S1PR5, KLHL24, FCER1A, CTSG, DYNLT1, ARB2A,
HLA-DRB5, NR4A2, RNF130, SLC2A14, FHL1, RPS26, PASK, G3BP2, SDCBP, SRGN, CCR4, FBXO32, FCN2, NAMPT, SAMSN1, TTC38, MPO, ITGAM, METRNL, DCTN6, FGR, HLA-DQB2, CST3, GRN, KLRD1,
SC5D, HLA-DQB1, CHPT1, PFKFB3, PPP1CB, PRSS23, ELANE, CMC1, PSAP, HBA1, HBA2, LYN, PIAS1, OPA1, S100A8, CREM, PDE4D, BACH2, HBB, NSG1, SPON2, PIK3AP1, RORA, MS4A7, CUX1,
LYZ, FOSL2, HCK, HLA-DRB4, TRMO, SPI1, TGFBR3, NR1D1, TYROBP, IL2RB, HBD, GPR132, DEFA5, HOPX, VPS37B, KIAA0930, FCN1, HLA-DRA
